Gene set: HMMR
Species: Homo sapiens
Database: Harmonizome dataset NURSA Protein-Protein Interactions
Description: hyaluronan-mediated motility receptor (RHAMM). The protein encoded by this gene is involved in cell motility. It is expressed in breast tissue and together with other proteins, it forms a complex with BRCA1 and BRCA2, thus is potentially associated with higher risk of breast cancer. Alternatively spliced transcript variants encoding different isoforms have been noted for this gene. [provided by RefSeq, Dec 2008] (NCBI Entrez Gene Database, 3161)
Link: http://www.ncbi.nlm.nih.gov/gene/3161
Set type: interacting protein
Association: protein-protein associations by co-occurrence of proteins in complexes recovered using IP-MS
Measurement: protein complex by immuno-precipitation followed by mass spectrometry

Genes (1):
- SACK1D (scaffolding CK1 anchoring protein D)
